# ovarian dysgenesis 4

Organism: Xenopus laevis
Source: Alliance of Genome Resources disease annotations
Evidence codes: IEA electronic annotation

A 46 XX gonadal dysgenesis that has material basis in homozygous mutation in the MCM9 gene on chromosome 6q22.

Associated genes (1):
- mcm9.L (minichromosome maintenance 9 homologous recombination repair factor L homeolog): implicated via orthology, IEA based on MCM9 (Hsa)

Identifier: DOID:0080496
Synonyms: 46,XX OVARIAN DYSGENESIS-SHORT STATURE SYNDROME; ODG4
Parent terms: is a autosomal recessive disease; is a 46 XX gonadal dysgenesis
